# exogenous protein binding

Organism: Rattus norvegicus
Source: Gene Ontology annotations
Aspect: molecular function
Evidence codes: ISO sequence orthology

Binding to a protein or protein complex from a different species, for example a pathogen molecule binding to a host protein.

Genes annotated directly (3):
- Anp32a (acidic nuclear phosphoprotein 32 family member A): enables, ISO
- Alb (albumin): enables, ISO
- Slc3a2 (solute carrier family 3 member 2): enables, ISO

Further genes annotated to more specific terms (38):
- Ace2 (angiotensin converting enzyme 2)
- Axl (Axl receptor tyrosine kinase)
- Bsg (basigin)
- Cd209d (CD209d molecule)
- Cd300ld (Cd300 molecule-like family member D)
- Cd300lf (Cd300 molecule-like family member F)
- Cd4 (Cd4 molecule)
- Cd55 (CD55 molecule (Cromer blood group))
- Cd81 (Cd81 molecule)
- Cldn1 (claudin 1)
- Cldn6 (claudin 6)
- Cldn9 (claudin 9)
- Clec4g (C-type lectin domain family 4, member G)
- Clec4m (C-type lectin domain family 4 member M)
- Clec5a (C-type lectin domain containing 5A)
- Dag1 (dystroglycan 1)
- Dpp4 (dipeptidylpeptidase 4)
- Gpr15 (G protein-coupled receptor 15)
- Havcr1 (hepatitis A virus cellular receptor 1)
- Havcr1l1 (hepatitis A virus cellular receptor 1 like 1)
- Havcr1l2 (hepatitis A virus cellular receptor 1 like 2)
- Hyal2 (hyaluronidase 2)
- Ilf3 (interleukin enhancer binding factor 3)
- Lrp1 (LDL receptor related protein 1)
- Lrp4 (LDL receptor related protein 4)
- Myh10 (myosin heavy chain 10)
- Myh9 (myosin, heavy chain 9)
- Nectin1 (nectin cell adhesion molecule 1)
- Plscr1 (phospholipid scramblase 1)
- Pvr (PVR cell adhesion molecule)
- Siva1 (SIVA1, apoptosis-inducing factor)
- Slamf1 (signaling lymphocytic activation molecule family member 1)
- Slc20a2 (solute carrier family 20 member 2)
- Slc7a1 (solute carrier family 7 member 1)
- Timd2 (T-cell immunoglobulin and mucin domain containing 2)
- Tyro3 (TYRO3 protein tyrosine kinase)
- Vldlr (very low density lipoprotein receptor)
- Xpr1 (xenotropic and polytropic retrovirus receptor 1)

Identifier: GO:0140272
Parent terms: is a protein binding
Child terms with annotated genes: virus receptor activity (38); virus coreceptor activity (1)
